Organism: Homo sapiens
Source: miEAA, NPInter mature

microRNAs (4):
- hsa-miR-130a-3p
- hsa-miR-23a-3p
- hsa-miR-23b-3p
- hsa-miR-744-3p

microRNA set: ZNF669
